Organism: Xenopus tropicalis
Source: Gene Ontology annotations
Aspect: biological process
Evidence codes: IBA biological aspect of ancestor; ISS sequence or structural similarity

Genes annotated directly (4):
- atg3 (autophagy related 3): acts upstream of or within, ISS
- bnip3 (BCL2/adenovirus E1B 19kDa interacting protein 3): involved in, IBA
- bnip3l (BCL2/adenovirus E1B 19kDa interacting protein 3-like): involved in, IBA
- dnm1l (dynamin 1-like): involved in, IBA

GO term: mitochondrial fragmentation involved in apoptotic process
The change in the morphology of the mitochondria in an apoptotic cell from a highly branched network to a fragmented vesicular form.
Identifier: GO:0043653
Parent terms: is a apoptotic mitochondrial changes
